cytochrome complex
Macaca mulatta, Gene Ontology annotations

A protein complex in which at least one of the proteins is a cytochrome, i.e. a heme-containing protein involved in catalysis of redox reactions.

Identifier: GO:0070069
Parent terms: is a catalytic complex
Child terms with annotated genes: respiratory chain complex III (12); respiratory chain complex IV (25)
Aspect: cellular component
Evidence codes: IEA electronic annotation

Genes annotated directly (2):
- COX10 (cytochrome c oxidase assembly factor heme A:farnesyltransferase COX10): part of, IEA
- COX15 (cytochrome c oxidase assembly homolog COX15): is active in, IEA

Further genes annotated to more specific terms (37):
COX7B2, COX7A2L, COX7B, LOC700087, COX8C, UQCRB, COX5A, COX6A2, UQCRC2, LOC705178, COX1, COX6C, UQCRFS1, COX7A2, LOC696956, LOC707227, A0A5F7ZJ50, UQCRC1, A0A1D5RI93, A0A5F8AKN5, COX6B1, UQCRQ, COX3, UQCRH, COX7C,
CYC1, COX4I1, CYTB, COX4I2, COX6B2, COX8A, COX7A1, UQCR11, MT-CO2, COXFA4, COX5B, COX2
